microRNA set: spermine catabolic process
Species: Mus musculus
Database: miEAA, miRPathDB GO Biological process mature

microRNAs (4):
mmu-miR-5124a, mmu-miR-5110, mmu-miR-540-5p, mmu-miR-764-3p
